Gene list: KCTD20
Species: Homo sapiens
Database: Harmonizome dataset Pathway Commons Protein-Protein Interactions
Description: potassium channel tetramerization domain containing 20.  (NCBI Entrez Gene Database, 222658)
Link: http://www.ncbi.nlm.nih.gov/gene/222658
Set type: interacting protein
Association: protein-protein associations from low-throughput or high-throughput protein-protein interaction data
Measurement: association by data aggregation

Genes (25):
YWHAZ, UBC, MTCL2, MARK4, MYBBP1A, PPP2R1A, CUL3, USP9X, PRKCI, TUBG1, ARHGEF2, MYO18A, RNF41, PPP1CA, USP7, YWHAH, PNMA2, PPP1CC, PPP2CB, DOCK7, CDC42, CYFIP1, CYFIP2, SMARCA4, PNMA1
